Organism: Homo sapiens
Source: Enrichr library Rummagene kinases
Set type: gene sets mined from supplementary tables of open-access papers
Resource: https://rummagene.com/

Genes (256):
AAK1, ABCC10, ABCG1, ACKR3, ACOT9, ACVR2B, ADGRG6, ADORA2A, AFF4, AKIRIN1, ANKHD1, ANKHD1-EIF4EBP3, AP4S1, ARHGDIA, ARID2, ARPP19, ASAP2, ASCC3, ASH1L, ATAD2B, ATP2A2, ATP2B1, AVIL, B4GALT6, BDP1,
BIVM, BLOC1S4, BLTP1, BMAL1, BRD4, BRWD3, BTAF1, BTG2, C1QTNF3, CA11, CACUL1, CAPN15, CAPRIN2, CCDC117, CDH26, CDKN1A, CEACAM19, CEP170, CERS6, CFAP69, CHD1, CHML, CIART, CLDN12, CLIP1,
COL3A1, CRISP3, DENND1B, DESI2, DNAJC11, DSG2, DSTYK, DUSP16, DUSP5, DYNLT2, DYRK2, EME2, ENAH, EPHX1, ERRFI1, ETNK1, ETV6, EVI5, EXPH5, FAM217B, FAS, FBN1, FBXO22, FBXO24, FBXW2,
FCGBP, FLVCR1, FNBP1L, GAN, GASK1B, GET4, GIGYF2, GLS, GOLGA4, GPR75, GRHL3, GRIK2, GTF2H2, GTF2H2C, GTF2H2C_2, GTPBP10, HACD2, HES1, HGD, HLA-DQB1, HLA-DQB2, HMGCS1, HSBP1L1, HYCC2, IFFO2,
INKA2, INTS8, IREB2, IRF6, ITPR1, JAG1, JMJD7-PLA2G4B, KCNU1, KCTD13, KDM1B, KDM5A, KDM6B, KDM7A, KLHL28, KMT2E, LCOR, LINS1, LPCAT4, LRCH1, LRCH4, LRFN4, LRRC7, MANEA, MAP3K9, MARS2,
MBTD1, METTL14, MEX3A, MEX3B, MEX3C, MINAR1, MKNK2, MMP24, MOB1A, MSMO1, MSS51, MTHFD2L, MTMR11, MXD1, MYSM1, NAALAD2, NBEAL1, NDEL1, NETO1, NFAT5, NOTCH1, NUDT4, PARD3, PARS2, PCGF3,
PCMTD2, PCNX1, PER2, PEX13, PHF6, PHF8, PIGA, PLA2G4B, PLEKHG5, POGLUT2, POLR2M, POLR3G, POU5F1, POU5F1B, PPP1R15B, PPTC7, PRDM10, PRICKLE4, PRKX, PRKY, PRORP, PRPF38B, PRRG1, PRSS27, PTGER4,
PURB, PUS10, RAB11FIP2, RALYL, RAP2B, REL, RESF1, RHOB, RNF6, RPIA, RPL36A, RSPRY1, SACS, SBNO1, SEC23A, SH3BP4, SIPA1L2, SLC2A6, SLC30A1, SLC60A2, SLC6A16, SLC7A6, SLFN5, SOCS7, SOX11,
SPACDR, STARD4, STRADA, STXBP4, STYX, SYNJ1, SYTL2, TAF1B, TAF5, TAGLN, TAX1BP3, TBX3, TECPR2, THEM4, TIGAR, TMC6, TMEM131L, TNFRSF21, TOP1, TP53INP1, TRIM38, TRPM8, TTC6, UBXN7, UGT2B10,
UGT2B11, UGT2B15, UGT2B17, UGT2B28, UGT2B4, UGT2B7, USP32, USP34, USP36, USP6, VBP1, VHL, WDR26, XPC, XRN1, YES1, ZBTB22, ZBTB43, ZCCHC24, ZFHX2, ZMAT3, ZNF143, ZNF217, ZNF266, ZNF276,
ZNF507, ZNF561, ZNF562, ZNF580, ZNF879, ZNFX1

Gene set: PMC6941881-mmc4.xlsx-IR Only Up DEGs-List Of DEGs That Are Upregulated Upon PRMT5 KD Only In IR Cells INSR
Study: PMC6941881
